# abnormal cellular respiration

Organism: Mus musculus (genes given as human orthologs)
Source: Harmonizome dataset MPO Gene-Phenotype Associations
Set type: phenotype
Association: gene-phenotype associations from phenotyping studies of knockout mice
Measurement: association by various assays depending on phenotype

anomaly in the enzymatic release of energy from organic compounds (especially carbohydrates and fats) which either requires oxygen (aerobic respiration) or does not (anaerobic respiration) (Mammalian Phenotype Ontology, MP_0010954)

Genes (92):
- PLEC (plectin)
- PPARGC1A (PPARG coactivator 1 alpha)
- UCP2 (uncoupling protein 2)
- COX7A1 (cytochrome c oxidase subunit 7A1)
- CASP9 (caspase 9)
- IL2 (interleukin 2)
- SOD2 (superoxide dismutase 2)
- PTPMT1 (protein tyrosine phosphatase mitochondrial 1)
- CYCS (cytochrome c, somatic)
- LEP (leptin)
- C1QBP (complement C1q binding protein)
- SLC25A4 (solute carrier family 25 member 4)
- KCNA1 (potassium voltage-gated channel subfamily A member 1)
- SCO2 (synthesis of cytochrome C oxidase 2)
- BCO2 (beta-carotene oxygenase 2)
- CLPP (caseinolytic mitochondrial matrix peptidase proteolytic subunit)
- APAF1 (apoptotic peptidase activating factor 1)
- PARK7 (Parkinsonism associated deglycase)
- SLC25A12 (solute carrier family 25 member 12)
- CAT (catalase)
- PNPLA8 (patatin like domain 8, phospholipase A2)
- PDSS2 (decaprenyl diphosphate synthase subunit 2)
- SQSTM1 (sequestosome 1)
- MTFR1 (mitochondrial fission regulator 1)
- CAVIN3 (caveolae associated protein 3)
- BSCL2 (BSCL2 lipid droplet biogenesis associated, seipin)
- CTF1 (cardiotrophin 1)
- ESRRG (estrogen related receptor gamma)
- NOA1 (nitric oxide associated 1)
- HSPD1 (heat shock protein family D (Hsp60) member 1)
- MT-ND6 (mitochondrially encoded NADH dehydrogenase 6)
- MTERF2 (mitochondrial transcription termination factor 2)
- HSPB2 (heat shock protein family B (small) member 2)
- CERS6 (ceramide synthase 6)
- NDUFS6 (NADH:ubiquinone oxidoreductase subunit S6)
- VDAC3 (voltage dependent anion channel 3)
- LCLAT1 (lysocardiolipin acyltransferase 1)
- POLG (DNA polymerase gamma, catalytic subunit)
- SIRT3 (sirtuin 3)
- IMMP2L (inner mitochondrial membrane peptidase subunit 2)
- UQCRFS1 (ubiquinol-cytochrome c reductase, Rieske iron-sulfur polypeptide 1)
- CKM (creatine kinase, M-type)
- DUSP1 (dual specificity phosphatase 1)
- POLG2 (DNA polymerase gamma 2, accessory subunit)
- TGM2 (transglutaminase 2)
- ACACB (acetyl-CoA carboxylase beta)
- TOP1MT (DNA topoisomerase I mitochondrial)
- PINK1 (PTEN induced kinase 1)
- DNAJC15 (DnaJ heat shock protein family (Hsp40) member C15)
- CISD1 (CDGSH iron sulfur domain 1)
- SIRT1 (sirtuin 1)
- SAT1 (spermidine/spermine N1-acetyltransferase 1)
- NDUFAF2 (NADH:ubiquinone oxidoreductase complex assembly factor 2)
- TFAM (transcription factor A, mitochondrial)
- SURF1 (SURF1 cytochrome c oxidase assembly factor)
- C5AR2 (complement C5a receptor 2)
- AFG3L2 (AFG3 like matrix AAA peptidase subunit 2)
- CLTRN (collectrin, amino acid transport regulator)
- TXN2 (thioredoxin 2)
- MT-ND2 (mitochondrially encoded NADH dehydrogenase 2)
- NLN (neurolysin)
- CAV1 (caveolin 1)
- ACSS1 (acyl-CoA synthetase short chain family member 1)
- LEPR (leptin receptor)
- TFB1M (transcription factor B1, mitochondrial)
- AK1 (adenylate kinase 1)
- COQ9 (coenzyme Q9)
- TK2 (thymidine kinase 2)
- NDUFS4 (NADH:ubiquinone oxidoreductase subunit S4)
- PTCD2 (pentatricopeptide repeat domain 2)
- ACADVL (acyl-CoA dehydrogenase very long chain)
- COX17 (cytochrome c oxidase copper chaperone COX17)
- THRA (thyroid hormone receptor alpha)
- SDHD (succinate dehydrogenase complex subunit D)
- HSPB8 (heat shock protein family B (small) member 8)
- AIFM1 (apoptosis inducing factor mitochondria associated 1)
- CISD2 (CDGSH iron sulfur domain 2)
- BCS1L (BCS1 ubiquinol-cytochrome c reductase complex chaperone)
- DNM1L (dynamin 1L)
- MT-CO1 (mitochondrially encoded cytochrome c oxidase I)
- CHDH (choline dehydrogenase)
- COQ7 (coenzyme Q7, hydroxylase)
- TXNIP (thioredoxin interacting protein)
- PDX1 (pancreatic and duodenal homeobox 1)
- GAMT (guanidinoacetate N-methyltransferase)
- SNCA (synuclein alpha)
- MMUT (methylmalonyl-CoA mutase)
- ALDH2 (aldehyde dehydrogenase 2 family member)
- THEM5 (thioesterase superfamily member 5)
- UCP3 (uncoupling protein 3)
- RNASEH1 (ribonuclease H1)
- HBA1 (hemoglobin subunit alpha 1)

Link: http://www.informatics.jax.org/searches/Phat.cgi?id=MP:0010954
